regulation of short-term neuronal synaptic plasticity
Rattus norvegicus, Gene Ontology annotations

A process that modulates short-term neuronal synaptic plasticity, the ability of neuronal synapses to change in the short-term as circumstances require. Short-term neuronal synaptic plasticity generally involves increasing or decreasing synaptic sensitivity.

Identifier: GO:0048172
Parent terms: is a regulation of neuronal synaptic plasticity
Child terms with annotated genes: negative regulation of short-term neuronal synaptic plasticity (1)
Aspect: biological process
Evidence codes: IBA biological aspect of ancestor; IDA direct assay; IEA electronic annotation; IMP mutant phenotype; ISO sequence orthology; ISS sequence or structural similarity

Genes annotated directly (14):
- Bdnf (brain-derived neurotrophic factor): involved in, IDA PMID:12201640
- Cln3 (CLN3 lysosomal/endosomal transmembrane protein, battenin): involved in, ISO
- Grik1 (glutamate ionotropic receptor kainate type subunit 1): involved in, IDA PMID:17395219
- Grik2 (glutamate ionotropic receptor kainate type subunit 2): acts upstream of or within, ISO | involved in, IEA; ISO
- Ppfia3 (PPFI scaffold protein A3): involved in, IMP PMID:11797009
- Rab3a (RAB3A, member RAS oncogene family): involved in, ISS (occurs in hippocampal neuron); ISO
- Rab3gap1 (RAB3 GTPase activating protein catalytic subunit 1): involved in, ISS (occurs in CA1 field of hippocampus); ISO
- Shisa6 (shisa family member 6): involved in, IBA
- Shisa9 (shisa family member 9): involved in, IBA; IEA; ISO
- Slc4a10 (solute carrier family 4 member 10): involved in, ISS; IEA; ISO
- Slc8a2 (solute carrier family 8 member A2): involved in, ISS; ISO
- Syngr1 (synaptogyrin 1): involved in, IEA; ISO
- Syp (synaptophysin): involved in, ISO
- Unc13b (unc-13 homolog B): acts upstream of or within, ISO | involved in, ISO

Genes annotated directly: acts upstream of or within, ISO (4):
- Gsg1l (GSG1-like)
- Atp1a3 (ATPase Na+/K+ transporting subunit alpha 3)
- Kmt2a (lysine methyltransferase 2A)
- Unc13a (unc-13 homolog A)

Further genes annotated to more specific terms (1):
Syt4
